Gene list: PMC5945810 F1
Species: Homo sapiens
Database: Enrichr library PFOCR Pathways 2023
Study: PMC5945810
Set type: genes read from a pathway figure of a published paper
Resource: https://pfocr.wikipathways.org/

Genes (9):
TIRAP, TRAF6, IRAK4, TAB1, IRAK1, MYD88, IRAK2, TLR2, TAB2
